retinitis pigmentosa 40
Mus musculus, Rat Genome Database disease ontology annotations

A retinitis pigmentosa that has material basis in mutation in the PDE6B gene on chromosome 4p16.

Identifier: DOID:0110375
Synonyms: Rod-cone dysplasia 1; Rod-cone dysplasia 1a; RP40
Parent terms: is a autosomal recessive disease; is a retinitis pigmentosa
Evidence codes: IAGP association of genotype and phenotype; ISO sequence orthology

Genes annotated directly (14):
- Abca4 (ATP-binding cassette, sub-family A member 4): ISO from ClinVar PMID:10413692
- Best1 (bestrophin 1): ISO from ClinVar
- Cc2d2a (coiled-coil and C2 domain containing 2A): ISO from ClinVar PMID:16199547
- Crb1 (crumbs family member 1, photoreceptor morphogenesis associated): ISO from ClinVar PMID:10508521
- Mertk (MER proto-oncogene tyrosine kinase): ISO from ClinVar PMID:28492532
- Ofd1 (OFD1, centriole and centriolar satellite protein): ISO from ClinVar PMID:11179005
- Pde6a (phosphodiesterase 6A, cGMP-specific, rod, alpha): ISO from ClinVar PMID:16199547
- Pde6b (phosphodiesterase 6B, cGMP, rod receptor, beta polypeptide): IAGP from MouseDO; ISO from OMIM; ISO from ClinVar PMID:16199547
- Prpf3 (pre-mRNA processing factor 3): ISO from ClinVar PMID:11773002
- Prph2 (peripherin 2): ISO from ClinVar PMID:10627133
- Rp1l1 (retinitis pigmentosa 1 homolog like 1): ISO from ClinVar
- Rpe65 (retinal pigment epithelium 65): ISO from ClinVar PMID:18539930
- Ush2a (usherin): ISO from ClinVar PMID:10729113
- Zfp408 (zinc finger protein 408): ISO from ClinVar
